# MAN1B1-CDG

Organism: Homo sapiens
Source: Orphanet rare diseases and associated genes

MAN1B1-CDG is a form of congenital disorders of N-linked glycosylation characterized by intellectual disability, delayed motor development, hypotonia and truncal obesity. Additional features include slight facial dysmorphism (hypertelorism, downslanting palpebral fissures, large, low-set ears, hypoplastic nasolabial fold, thin upper lip), hypermobility of the joints and skin laxity. The disease is caused by mutations in the gene MAN1B1 (9q34.3).

Associated genes (1):
- MAN1B1 (mannosidase alpha class 1B member 1): disease-causing germline mutation(s), PMID:24348268

Identifier: ORPHA:397941
Parent terms: is a Disorder of protein N-glycosylation; is a Congenital disorder of glycosylation with neurological involvement; is a Rare syndromic intellectual disability without multiple congenital anomalies/dysmorphic syndrome
